# negative regulation of extrinsic apoptotic signaling pathway

Organism: Mus musculus
Source: Gene Ontology annotations
Aspect: biological process
Evidence codes: IBA biological aspect of ancestor; IC inferred by curator; IDA direct assay; IEA electronic annotation; IGI genetic interaction; IMP mutant phenotype; ISO sequence orthology; ISS sequence or structural similarity

Any process that stops, prevents or reduces the frequency, rate or extent of extrinsic apoptotic signaling pathway.

Genes annotated directly (34):
- Gclc (glutamate-cysteine ligase, catalytic subunit): acts upstream of or within, IGI with Gclm PMID:15288121
- Bmp4 (bone morphogenetic protein 4): involved in, IMP (occurs in outflow tract) PMID:15070745
- Igf1 (insulin-like growth factor 1): involved in, ISO; IEA
- Dab2 (disabled 2, mitogen-responsive phosphoprotein): acts upstream of or within, IMP (negatively regulates extrinsic apoptotic signaling pathway) PMID:15734730
- Prdx2 (peroxiredoxin 2): acts upstream of or within, IMP (negatively regulates extrinsic apoptotic signaling pathway) PMID:15259009
- Il7 (interleukin 7): acts upstream of or within, IDA (negatively regulates extrinsic apoptotic signaling pathway) PMID:10429671
- Il4 (interleukin 4): acts upstream of or within, IDA (negatively regulates extrinsic apoptotic signaling pathway) PMID:10429671
- Tnfsf4 (tumor necrosis factor (ligand) superfamily, member 4): involved in, IC PMID:11567634
- Ar (androgen receptor): acts upstream of, ISS; ISO
- Peli3 (pellino 3): acts upstream of or within, IMP PMID:23950925; ISO PMID:23950925
- Psme3 (proteaseome (prosome, macropain) activator subunit 3 (PA28 gamma, Ki)): involved in, ISS; IEA; ISO
- Il19 (interleukin 19): acts upstream of or within, IDA PMID:23468852
- Phip (pleckstrin homology domain interacting protein): acts upstream of or within, ISO PMID:17636024
- Fcmr (Fc fragment of IgM receptor): acts upstream of or within, IDA PMID:15632112
- Ripk1 (receptor (TNFRSF)-interacting serine-threonine kinase 1): acts upstream of or within, IGI with Tnf PMID:22089168; IGI with Tradd PMID:22089168 | involved in, IEA; ISO
- Tnfaip3 (tumor necrosis factor, alpha-induced protein 3): involved in, IMP PMID:11009421; IEA
- Rb1cc1 (RB1-inducible coiled-coil 1): acts upstream of or within, IMP (negatively regulates extrinsic apoptotic signaling pathway) PMID:17015619
- Yap1 (yes-associated protein 1): acts upstream of or within, IGI with Fas (negatively regulates extrinsic apoptotic signaling pathway) PMID:17980593
- Rela (Rela proto-oncogene, NFKB subunit): acts upstream of or within, IDA PMID:22244329 | involved in, IEA; ISO
- Lgals3 (lectin, galactose binding, soluble 3): involved in, IBA; ISO
- Nol3 (nucleolar protein 3 (apoptosis repressor with CARD domain)): involved in, IBA; IEA; ISO
- Sgms1 (sphingomyelin synthase 1): acts upstream of or within, IDA PMID:16226406
- Tnfrsf4 (tumor necrosis factor receptor superfamily, member 4): involved in, IMP PMID:11567634
- Src (src proto-oncogene, non-receptor tyrosine kinase): involved in, IBA; IEA; ISO
- Cflar (CASP8 and FADD-like apoptosis regulator): acts upstream of or within, IGI with Fadd PMID:22675671; IGI with Ripk3 PMID:22675671 | involved in, IEA; ISO
- Vegfa (vascular endothelial growth factor A): involved in, IDA (occurs in neuroendocrine cell) PMID:21828096
- Gclm (glutamate-cysteine ligase, modifier subunit): acts upstream of or within, IGI with Gclc PMID:15288121
- Gstp1 (glutathione S-transferase, pi 1): involved in, ISS; ISO
- Nrp1 (neuropilin 1): involved in, IMP (occurs in neuroendocrine cell) PMID:21828096
- Pak5 (p21 (RAC1) activated kinase 5): acts upstream of or within, IDA PMID:12897128
- Lmna (lamin A): acts upstream of or within, IMP PMID:21151901
- Cttn (cortactin): acts upstream of or within, IGI with Il33 (negatively regulates extrinsic apoptotic signaling pathway) PMID:22660580
- Htt (huntingtin): involved in, ISO; IEA
- Rps6kb1 (ribosomal protein S6 kinase B1): acts upstream of or within, IMP PMID:11493700

Genes annotated directly: involved in, IEA; ISO (9):
Birc6, Acvr1, Tgfbr1, Itgav, Siah2, Zmynd11, Scg2, Itga6, Park7

Genes annotated directly: involved in, ISO (4):
- Gstp2 (glutathione S-transferase, pi 2)
- Gstp3 (glutathione S-transferase pi 3)
- Sh3rf1 (SH3 domain containing ring finger 1)
- Tcf7l2 (transcription factor 7 like 2, T cell specific, HMG box)

Further genes annotated to more specific terms (56):
- Csf2 (colony stimulating factor 2 (granulocyte-macrophage))
- Rnf34 (ring finger protein 34)
- Gdnf (glial cell line derived neurotrophic factor)
- Faim2 (Fas apoptotic inhibitory molecule 2)
- Fgg (fibrinogen gamma chain)
- Col2a1 (collagen, type II, alpha 1)
- Cx3cr1 (C-X3-C motif chemokine receptor 1)
- Ctnna1 (catenin alpha 1)
- Ddx3x (DEAD box helicase 3, X-linked)
- Fgf10 (fibroblast growth factor 10)
- Cx3cl1 (C-X3-C motif chemokine ligand 1)
- Fga (fibrinogen alpha chain)
- Rffl (ring finger and FYVE like domain containing protein)
- Dapk1 (death associated protein kinase 1)
- Tmbim1 (transmembrane BAX inhibitor motif containing 1)
- Brca1 (breast cancer 1, early onset)
- Nrg1 (neuregulin 1)
- Hspa1b (heat shock protein family A (Hsp70) member 1B)
- Hspa1a (heat shock protein family A (Hsp70) member 1A)
- Klf4 (Kruppel-like transcription factor 4 (gut))
- Snai2 (snail family zinc finger 2)
- Eya1 (EYA transcriptional coactivator and phosphatase 1)
- Sfrp2 (secreted frizzled-related protein 2)
- Il1b (interleukin 1 beta)
- Faiml (Fas apoptotic inhibitory molecule like)
- Hmgb2 (high mobility group box 2)
- Gfral (GDNF family receptor alpha like)
- Itprip (inositol 1,4,5-triphosphate receptor interacting protein)
- Mcl1 (myeloid cell leukemia sequence 1)
- Map2k5 (mitogen-activated protein kinase kinase 5)
- Hgf (hepatocyte growth factor)
- Grina (glutamate receptor, ionotropic, N-methyl D-aspartate-associated protein 1 (glutamate binding))
- Fyn (Fyn proto-oncogene, Src family tyrosine kinase)
- Icam1 (intercellular adhesion molecule 1)
- Fgb (fibrinogen beta chain)
- Gsk3b (glycogen synthase kinase 3 beta)
- Hmox1 (heme oxygenase 1)
- Faim (Fas apoptotic inhibitory molecule)
- Unc5b (unc-5 netrin receptor B)
- Bcl2l1 (BCL2-like 1)
- Tert (telomerase reverse transcriptase)
- Gpx1 (glutathione peroxidase 1)
- Tnf (tumor necrosis factor)
- Bcl2l10 (Bcl2-like 10)
- Gata1 (GATA binding protein 1)
- Gas1 (growth arrest specific 1)
- Bcl2 (B cell leukemia/lymphoma 2)
- Tnfrsf22 (tumor necrosis factor receptor superfamily, member 22)
- Serpine1 (serine (or cysteine) peptidase inhibitor, clade E, member 1)
- Tnfrsf23 (tumor necrosis factor receptor superfamily, member 23)
- Pea15a (proliferation and apoptosis adaptor protein 15A)
- Mapk7 (mitogen-activated protein kinase 7)
- Agap2 (ArfGAP with GTPase domain, ankyrin repeat and PH domain 2)
- Raf1 (Raf1 proto-oncogene, serine/threonine kinase)
- Sgk3 (serum/glucocorticoid regulated kinase 3)
- Stradb (STE20-related kinase adaptor beta)

Identifier: GO:2001237
Synonyms: negative regulation of extrinsic apoptotic signalling pathway
Parent terms: is a negative regulation of apoptotic signaling pathway; is a regulation of extrinsic apoptotic signaling pathway
Regulates: negatively regulates extrinsic apoptotic signaling pathway
Child terms with annotated genes: negative regulation of extrinsic apoptotic signaling pathway via death domain receptors (31); negative regulation of death-inducing signaling complex assembly (2); negative regulation of extrinsic apoptotic signaling pathway in absence of ligand (32)
